positive regulation of pro-B cell differentiation
Homo sapiens, Gene Ontology annotations

Any process that activates or increases the frequency, rate or extent of pro-B cell differentiation.

Identifier: GO:2000975
Synonyms: positive regulation of pro-B lymphocyte differentiation
Parent terms: is a positive regulation of lymphoid progenitor cell differentiation; is a regulation of pro-B cell differentiation
Regulates: positively regulates pro-B cell differentiation
Aspect: biological process
Evidence codes: IEA electronic annotation; ISS sequence or structural similarity

Genes annotated directly (1):
- NUDT21 (nudix hydrolase 21): involved in, ISS; IEA
